GO0019209 kinase activator activity
Mus musculus, miEAA, miRWalk GO mature

microRNAs (5):
- mmu-miR-149-5p
- mmu-miR-24-3p
- mmu-miR-26a-5p
- mmu-miR-340-5p
- mmu-miR-7b-5p
